Organism: Homo sapiens
Source: Enrichr library lncHUB lncRNA Co-Expression
Set type: genes whose expression correlates most with the named gene across public RNA-seq samples
Resource: https://amp.pharm.mssm.edu/lnchub/

Genes (100):
- ACYP2 (acylphosphatase 2)
- APLP1 (amyloid beta precursor like protein 1)
- B3GNT4 (UDP-GlcNAc:betaGal beta-1,3-N-acetylglucosaminyltransferase 4)
- BCAM (basal cell adhesion molecule (Lutheran blood group))
- BEGAIN (brain enriched guanylate kinase associated)
- BEX1 (brain expressed X-linked 1)
- BEX2 (brain expressed X-linked 2)
- BEX4 (brain expressed X-linked 4)
- BRSK1 (BR serine/threonine kinase 1)
- BSCL2 (BSCL2 lipid droplet biogenesis associated, seipin)
- CAMK2B (calcium/calmodulin dependent protein kinase II beta)
- CAMK2N2 (calcium/calmodulin dependent protein kinase II inhibitor 2)
- CAMTA1 (calmodulin binding transcription activator 1)
- CCDC181 (coiled-coil domain containing 181)
- CCDC184 (coiled-coil domain containing 184)
- CDK5R2 (cyclin dependent kinase 5 regulatory subunit 2)
- CELF3 (CUGBP Elav-like family member 3)
- CELF4 (CUGBP Elav-like family member 4)
- CEND1 (cell cycle exit and neuronal differentiation 1)
- CIC (capicua transcriptional repressor)
- CNIH2 (cornichon family AMPA receptor auxiliary protein 2)
- CPT1C (carnitine palmitoyltransferase 1C)
- DIABLO (diablo IAP-binding mitochondrial protein)
- DUSP26 (dual specificity phosphatase 26)
- ERF (ETS2 repressor factor)
- FIMP1 (fertilization-influencing membrane protein 1)
- FKBP8 (FKBP prolyl isomerase 8)
- GNG8 (G protein subunit gamma 8)
- GPR162 (G protein-coupled receptor 162)
- GRIK5 (glutamate ionotropic receptor kainate type subunit 5)
- HAND2 (heart and neural crest derivatives expressed 2)
- HOXD3 (homeobox D3)
- HSD11B1L (hydroxysteroid 11-beta dehydrogenase 1 like)
- JPH4 (junctophilin 4)
- JUND (JunD proto-oncogene, AP-1 transcription factor subunit)
- KCNQ2 (potassium voltage-gated channel subfamily Q member 2)
- LIN37 (lin-37 DREAM MuvB core complex component)
- LIN7B (lin-7 cell polarity scaffold B)
- MAP6 (microtubule associated protein 6)
- MAPRE3 (microtubule associated protein RP/EB family member 3)
- NAP1L5 (nucleosome assembly protein 1 like 5)
- NOVA2 (NOVA alternative splicing regulator 2)
- NRSN2 (neurensin 2)
- NYAP1 (neuronal tyrosine phosphorylated phosphoinositide-3-kinase adaptor 1)
- OR5B12 (olfactory receptor family 5 subfamily B member 12)
- OR5B2 (olfactory receptor family 5 subfamily B member 2)
- P2RX6 (purinergic receptor P2X 6)
- PCSK1N (proprotein convertase subtilisin/kexin type 1 inhibitor)
- PHOX2A (paired like homeobox 2A)
- PLCD4 (phospholipase C delta 4)
- PPP1R3F (protein phosphatase 1 regulatory subunit 3F)
- PPP2R5B (protein phosphatase 2 regulatory subunit B'beta)
- PRAF2 (PRA1 domain family member 2)
- PRCD (photoreceptor disc component)
- PRRT1 (proline rich transmembrane protein 1)
- PSD (pleckstrin and Sec7 domain containing)
- RABAC1 (Rab acceptor 1)
- RALYL (RALY RNA binding protein like)
- REEP2 (receptor accessory protein 2)
- RGS11 (regulator of G protein signaling 11)
- RHBDD2 (rhomboid domain containing 2)
- RIC3 (RIC3 acetylcholine receptor chaperone)
- RIPPLY2 (ripply transcriptional repressor 2)
- RSBN1L (round spermatid basic protein 1 like)
- RTL8C (retrotransposon Gag like 8C)
- RUNDC3A (RUN domain containing 3A)
- SHF (Src homology 2 domain containing F)
- SLC8A2 (solute carrier family 8 member A2)
- SMIM29 (small integral membrane protein 29)
- SPEG (striated muscle enriched protein kinase)
- SPON1 (spondin 1)
- TAGLN3 (transgelin 3)
- TCEA2 (transcription elongation factor A2)
- TCEAL2 (transcription elongation factor A like 2)
- TCEAL5 (transcription elongation factor A like 5)
- TCEAL6 (transcription elongation factor A like 6)
- TCEAL7 (transcription elongation factor A like 7)
- TERF2IP (TERF2 interacting protein)
- TGFBR3L (transforming growth factor beta receptor 3 like)
- TLX2 (T cell leukemia homeobox 2)
- TMEM151A (transmembrane protein 151A)
- TMEM179 (transmembrane protein 179)
- TMEM271 (transmembrane protein 271)
- TMEM60 (transmembrane protein 60)
- TMIE (transmembrane inner ear)
- TMOD1 (tropomodulin 1)
- TPBGL (trophoblast glycoprotein like)
- TRIM46 (tripartite motif containing 46)
- TSTD2 (thiosulfate sulfurtransferase like domain containing 2)
- VAMP2 (vesicle associated membrane protein 2)
- VWA5B2 (von Willebrand factor A domain containing 5B2)
- WDR45 (WD repeat domain 45)
- YPEL4 (yippee like 4)
- ZFHX2 (zinc finger homeobox 2)
- ZFR2 (zinc finger RNA binding protein 2)
- ZNF112 (zinc finger protein 112)
- ZNF155 (zinc finger protein 155)
- ZNF285 (zinc finger protein 285)
- ZNF540 (zinc finger protein 540)
- ZNF599 (zinc finger protein 599)

Gene list: MAGI2-AS2
